Organism: Homo sapiens
Source: Enrichr library Rummagene transcription factors
Set type: gene sets mined from supplementary tables of open-access papers
Resource: https://rummagene.com/

Genes (820):
ABCF1 ACADVL ACIN1 ACTN1 ACTR1A ADAR ADNP ADRM1 AFG3L2 AGK AGPS AHNAK AIMP2 ALDH18A1 ALDH1B1 ALDOA ALYREF AMPD2 ANLN ANP32A ANP32CP ANXA1 ANXA7 AP1G1 APOBEC3B
APOBEC3D APOBEC3F APOBEC3G APOBEC3H AQR ARCN1 ARGLU1 ARL1 ATL3 ATOX1 ATP1B3 ATP2A2 ATP5F1A ATP5F1B ATP5F1C ATP5F1D ATP5ME ATP5PB ATP5PD ATP5PF ATP5PO AURKA BAG2 BAG3 BANF1
BAX BAZ1B BCAP31 BCLAF1 BRIX1 BSG BTF3 BYSL BZW1 BZW2 CAD CALD1 CALU CAND1 CANX CAP1 CAPN1 CAPRIN1 CAPZA1 CAPZB CAV1 CAVIN1 CBS CBX1 CBX3
CBX5 CCAR2 CCDC82 CCDC9 CCDC9B CCNB1 CCNL1 CCT2 CCT3 CCT4 CCT5 CCT6A CCT7 CCT8 CD151 CD44 CDC42 CDC5L CDC73 CDK2 CENATAC CETN2 CFL1 CHAMP1 CHD2
CHD4 CHMP1A CHTOP CKAP4 CKAP5 CLTC CNN2 CNN3 CNOT12 COPA COPB1 COPB2 COPG1 COX4I1 CRKL CRNKL1 CROCC CSE1L CSNK2A2 CSRP2 CSTB CTCF CTNNA1 CTNND1 CTPS1
CTR9 CTTN CYB5A CYB5B CYB5R3 CYC1 DAD1 DARS1 DCTN2 DDB1 DDOST DDX1 DDX17 DDX21 DDX5 DDX50 DHRS2 DHX15 DHX30 DHX36 DHX9 DKC1 DLST DNAJA1 DNAJA2
DNAJC10 DNAJC9 DPM1 DPYSL2 DSP DSTN DUT DYNC1H1 DYNC1I2 EBNA1BP2 EEF1A2 EEF1B2 EEF1D EEF1G EEF2 EFTUD2 EIF2B2 EIF2S1 EIF3A EIF3B EIF3D EIF3E EIF3F EIF3G EIF3H
EIF3I EIF3L EIF3M EIF4A3 EIF4B EIF4G1 EIF4G2 ELAVL1 ELOC EMC1 EMD ENO1 EPB41L2 EPRS1 ERH ERLIN1 ESYT1 EYA4 EZHIP EZR FABP5 FABP5P3 FADS2 FAM120A FARSA
FARSB FASN FAU FBXO22 FDFT1 FKBP4 FLNA FLNC FLOT1 FLOT2 FMR1 FN3KRP FOXK1 FSCN1 FTSJ3 FUBP1 FXR1 FYTTD1 G3BP1 G6PD GANAB GAPDH GART GCN1 GFPT1
GLOD4 GMPS GNAS GOLGA4 GOLT1B GPATCH8 GPD2 GSTP1 H1-0 H1-1 H1-10 H1-2 H2AX HACD2 HACD3 HADHA HADHB HAT1 HDAC10 HDAC2 HDAC6 HDGF HDGFL2 HEXIM1 HM13
HMG20A HMGN2 HNRNPA0 HNRNPA2B1 HNRNPA3 HNRNPAB HNRNPC HNRNPCL1 HNRNPCL2 HNRNPCL4 HNRNPD HNRNPDL HNRNPF HNRNPH1 HNRNPH2 HNRNPH3 HNRNPK HNRNPL HNRNPM HNRNPR HNRNPU HP1BP3 HSBP1 HSD17B10 HSD17B11
HSDL2 HSP90AA1 HSP90AA4P HSP90AB1 HSP90AB3P HSP90B1 HSP90B2P HSPA4 HSPA5 HSPA8 HSPA9 HSPB1 HSPD1 HSPE1 HSPH1 IARS1 IBA57 IGF2BP2 IKBIP IL18 ILF2 ILF3 IMPDH2 IPO5 IPO7
IQGAP1 ISOC2 ITGA3 ITGB1 IWS1 JADE1 JPT1 KARS1 KAT7 KHDRBS1 KHSRP KIF2C KIF5B KPNA2 KPNB1 KRT18 KTN1 LANCL1 LANCL2 LARP1 LAS1L LASP1 LBR LDHA LDHB
LEO1 LETM1 LGALS1 LIG3 LIMA1 LMNA LMNB1 LMNB2 LPCAT3 LRPPRC LRRC40 LRRC59 LSM14B LTV1 LUC7L2 LUC7L3 LYAR LYPLA2 M6PR MACROH2A1 MACROH2A2 MAGEA10 MAGEA11 MAGEA3 MAGEA4
MAGEA6 MAGEA8 MAGEA9 MAGEA9B MAGEB1 MAGEB2 MAGEB4 MAGED2 MAGOHB MAP4 MAT2A MATR3 MCM3 MCM5 MEAF6 MFAP1 MIF MKI67 MLEC MOCS2 MOGS MRPL12 MRPS22 MRPS23 MRPS27
MRPS28 MRPS9 MSH2 MSH6 MSN MTDH MTFR2 MTHFD1 MTHFD1L MVP MYBBP1A MYD88 MYH9 MYL6 MYO1B MYO1C NACA NAMPT NAP1L1 NAP1L4 NCAPD2 NCAPH NCBP1 NCOA5 NDUFS3
NFKB2 NIFK NNT NOL9 NOLC1 NONO NOP2 NPM1 NRBP1 NSDHL NUBP2 NUCLEOLIN NUDC NUDT16L1 NUMA1 NUP155 NUP93 OCIAD2 OGFR OPA1 PABPN1 PAF1 PAICS PALLD PARK7
PARP1 PARP2 PBK PCBP1 PCBP2 PCMT1 PDCD6IP PDIA3 PDIA6 PEF1 PELO PELP1 PFAS PFKP PFN1 PFN2 PGAM5 PGRMC1 PGRMC2 PHB1 PHB2 PHGDH PKM PKP2 PLAA
PLEC PLIN3 PLPBP PNN POGZ POLR2A POLR2B POLR2C POLR2D POLR2E POLR2H POLR2L PPHLN1 PPIA PPIG PPIL1 PPME1 PPP2R1A PQBP1 PRDX1 PRDX2 PRDX3 PRDX6 PRKAG1 PRKCSH
PRKDC PRKRA PRMT1 PRP4K PRPF19 PRPF31 PRPF38A PRPF4 PRPF40A PRPF8 PRRC2C PSMC1 PSMC2 PSMC3 PSMC4 PSMC5 PSMC6 PSMD1 PSMD11 PSMD13 PSMD2 PSMD3 PSMD7 PSMD8 PSME1
PSME2 PSME3 PTBP1 PTMA PTMS PTPN1 PTPN11 PTPRF PUF60 PXN RAB10 RAB14 RAB18 RAB1A RAB21 RAB2A RAB32 RAB34 RAB5C RAB7A RAB8A RAD23B RALY RAN RANGAP1
RAP1B RAP1BL RARS1 RBBP6 RBM12B RBM15 RBM25 RBM39 RBMX RCC2 RCN1 RDH11 RECQL RFC1 RFC4 RFC5 RNPS1 RPL10A RPL11 RPL12 RPL13 RPL14 RPL15 RPL18 RPL18A
RPL19 RPL21 RPL22 RPL22L1 RPL23 RPL23A RPL24 RPL26 RPL26L1 RPL27 RPL27A RPL28 RPL29 RPL3 RPL30 RPL31 RPL32 RPL34 RPL35A RPL36 RPL36A RPL36AL RPL37A RPL37AP8 RPL38
RPL4 RPL5 RPL6 RPL7 RPL7A RPL8 RPL9 RPLP1 RPLP2 RPN1 RPN2 RPRD1B RPRD2 RPS11 RPS12 RPS13 RPS14 RPS15 RPS15A RPS16 RPS17 RPS18 RPS19 RPS2 RPS20
RPS21 RPS23 RPS24 RPS25 RPS27L RPS28 RPS3 RPS3A RPS4X RPS5 RPS6 RPS7 RPS8 RPS9 RPSA RPSA2 RRBP1 RRM2 RRM2B RRP12 RSF1 RSL1D1 RTCB RTF1 RTN4
RTRAF RUVBL1 RUVBL2 SAFB SAFB2 SAP18 SAP30BP SAR1A SARNP SART1 SCAF1 SCAF11 SCAMP3 SCRIB SEC11A SEC22B SEC24C SEC61B SEC61G SEPTIN7 SEPTIN9 SERBP1 SERPINH1 SF1 SF3A1
SF3A2 SF3A3 SF3B1 SF3B2 SF3B3 SF3B4 SF3B6 SFN SFPQ SFXN1 SHC1 SIAH1 SKIC8 SKP1 SLC1A5 SLC25A3 SLC25A5 SLC2A1 SLC3A2 SLC7A5 SLTM SMAP1 SMARCA1 SMARCA5 SMARCC2
SMARCE1 SMC2 SMC4 SMU1 SNRNP200 SNRNP40 SNRNP70 SNRPA1 SNRPB2 SNRPC SNRPD1 SNRPD2 SNW1 SON SPCS2 SPEN SRP54 SRP68 SRP72 SRPRB SRRM1 SRRM2 SRRT SRSF1 SRSF10
SRSF2 SRSF3 SRSF4 SRSF5 SRSF6 SRSF7 SRSF9 SSR1 SSR3 SSR4 SSRP1 STAT1 STAT3 STAU1 STIP1 STMN1 STOML2 STT3A STT3B SUPT16H SUPT5H SUPT6H SURF4 SYNCRIP TAGLN2
TASOR TASOR2 TBCB TCOF1 TCP1 TECR TEX10 TFRC THRAP3 TIMM44 TIMM50 TK1 TLN1 TM9SF3 TM9SF4 TMED10 TMED2 TMEM109 TMEM33 TMEM43 TMPO TMSB10 TMSB4X TMX1 TNPO1
TOP2A TOP2B TPD52 TPD52L2 TPM1 TRA2A TRA2B TRAP1 TRIM25 TRIM28 TRIP13 TSG101 TSPYL5 TSR1 TUBA1A TUBA1B TUBA3C TUBA3D TUBB TUBB3 TUBB4B TUBB6 TUFM TXN U2AF1
U2AF2 UBA1 UBE2L6 UPP1 UQCRC2 UQCRFS1 UQCRFS1P1 USP5 VAPA VAT1 VCP VDAC1 VDAC2 VIM VIRMA WBP11 WDR18 WTAP XPA XPO1 XPO5 XPO7 XRCC5 XRCC6 XRN2
YBX1 YBX3 YKT6 YTHDC1 YWHAB YWHAE YWHAG YWHAQ YWHAZ ZC3H13 ZC3H18 ZC3HAV1L ZFR ZMPSTE24 ZNF185 ZNF207 ZNF280C ZNF326 ZRANB2 ZW10

Gene set: PMC10089173-pnas.2208860120.sd01.xlsx-200113 Diana XPA Stats-Unnamed 2 XPA
Study: PMC10089173
